DDX11-AS1
Homo sapiens, Enrichr library lncHUB lncRNA Co-Expression

Set type: genes whose expression correlates most with the named gene across public RNA-seq samples
Resource: https://amp.pharm.mssm.edu/lnchub/

Genes (100):
ALYREF, ASF1B, AURKB, BIRC5, CCDC77, CCNB2, CDC20, CDC25A, CDC25C, CDC45, CDC7, CDCA3, CDCA5, CDT1, CENPA, CENPH, CENPM, CEP131, CHAF1A, CHAF1B, CHTF18, CKS1B, CKS2, DDX11, DDX39A,
DSCC1, DSN1, DTYMK, E2F1, EZH2, FANCG, FANCI, FEN1, FOXM1, GINS2, GTSE1, HJURP, HROB, ITFG2, KIF18B, KIF2C, KIFC1, LIG1, LSM2, MAGOHB, MCM3, MCM5, MCM6, MIS18A, MND1,
MUTYH, NASP, NCAPG, NCAPH2, NDC80, NR2C2AP, NRM, NUDT1, NUP85, NUSAP1, OIP5, ORC6, PCNA, PIF1, POC1A, POLA2, POLD1, PSMC3IP, PTTG1, RAD51, RAD54L, RANBP1, RECQL4, RFC2, RFC4,
RNASEH2A, RUMY1, RUMY2, RUMY4, SAC3D1, SAMD1, SGO1, SKA1, SNRPA, SNRPB, SNRPC, SNRPD1, SPC24, SPC25, SRRT, TEDC2, TRAIP, TROAP, TYMS, UBE2C, UBE2S, UBE2T, WDR62, ZMYND19, ZWINT
